# Familial hypercholesterolemia - homozygous

Organism: Homo sapiens
Source: DisGeNET, all sources
Class: Disease or Syndrome

Score 0.3 or more (3):
LDLRAP1 ABCG5 ABCG8

Score 0.1 to 0.3 (5):
- APOB (apolipoprotein B)
- LDLR (low density lipoprotein receptor)
- PCSK9 (proprotein convertase subtilisin/kexin type 9)
- MTTP (microsomal triglyceride transfer protein)
- MIR6886 (microRNA 6886)

Score below 0.1, mostly text-mined (15):
LPA, APOA1, LPL, MT1B, SERPINA7, ADH1A, AMELX, APOE, CD14, HMGCR, MPI, VLDLR, FGF23, STAP1, ANGPTL3

UMLS: C0342881
